Organism: Homo sapiens
Source: Gene Ontology annotations
Aspect: molecular function
Evidence codes: IBA biological aspect of ancestor; IDA direct assay; IEA electronic annotation; IMP mutant phenotype

Genes annotated directly (10):
- IKBKE (inhibitor of nuclear factor kappa B kinase subunit epsilon): enables, IMP (has input TRIM6; part of protein phosphorylation; causally upstream of protein homooligomerization) PMID:24882218; IEA
- MINDY1 (MINDY lysine 48 deubiquitinase 1): enables, IDA PMID:28082312
- MINDY2 (MINDY lysine 48 deubiquitinase 2): enables, IDA PMID:28082312
- NPLOC4 (NPL4 homolog, ubiquitin recognition factor): contributes to, IEA
- RNF31 (ring finger protein 31): enables, IBA
- UBQLN4 (ubiquilin 4): enables, IDA PMID:29666234
- UBXN1 (UBX domain protein 1): enables, IDA (part of negative regulation of ERAD pathway) PMID:21135095; IBA
- UFD1 (ubiquitin recognition factor in ER associated degradation 1): enables, IEA
- VCP (valosin containing protein): enables, IDA (part of positive regulation of non-canonical NF-kappaB signal transduction; has input NFKB2; directly negatively regulates DNA-binding transcription activator activity, RNA polymerase II-specific) PMID:37816088; IEA
- ZFAND2B (zinc finger AN1-type containing 2B): enables, IDA PMID:26876100; IEA

GO term: K48-linked polyubiquitin modification-dependent protein binding
Binding to a protein upon poly-ubiquitination formed by linkages between lysine residues at position 48 in the target protein.
Identifier: GO:0036435
Parent terms: is a polyubiquitin modification-dependent protein binding
